# G protein-coupled opioid receptor activity

Organism: Danio rerio
Source: Gene Ontology annotations
Aspect: molecular function
Evidence codes: IEA electronic annotation

Combining with an opioid (any narcotic derived from or resembling opium), and transmitting the signal across the membrane by activating an associated G-protein.

Genes annotated directly: enables, IEA (6):
npbwr2a, npbwr2b, oprd1a, oprk1, oprl1, oprm1

Identifier: GO:0004985
Parent terms: is a G protein-coupled receptor activity
Child terms with annotated genes: nociceptin receptor activity (2); beta-endorphin receptor activity (1); G protein-coupled enkephalin receptor activity (2); morphine receptor activity (1)
